# chromatin loop anchoring activity

Organism: Mus musculus
Source: Gene Ontology annotations
Aspect: molecular function
Evidence codes: IDA direct assay; IMP mutant phenotype; ISO sequence orthology

Bridging together two DNA loop anchors together, maintaining a chromatin loop.

Genes annotated directly (1):
- Ctcf (CCCTC-binding factor): enables, IDA PMID:26276636; IDA PMID:26527277; IMP (part of negative regulation of transcription by RNA polymerase II) PMID:34856126; ISO

Shown not to apply (1):
- Zfp143 (zinc finger protein 143): enables, IDA PMID:39708803; IDA PMID:39708805

Further genes annotated to more specific terms (6):
Ruvbl2 Zic2 Msl2 Ahdc1 Zic1 Pcbp2

Identifier: GO:0140587
Synonyms: chromosomal loop binding; DNA loop binding
Parent terms: is a chromatin DNA binding; is a DNA-DNA tethering activity
Child terms with annotated genes: promoter-enhancer loop anchoring activity (6)
